Organism: Homo sapiens
Source: Probes & Drugs

Targets (5):
- GABRA5 (gamma-aminobutyric acid type A receptor subunit alpha5): biochemical pActivity 9.22
- GABRA2 (gamma-aminobutyric acid type A receptor subunit alpha2): biochemical pActivity 9.15
- GABRA1 (gamma-aminobutyric acid type A receptor subunit alpha1): biochemical pActivity 8.55
- GABRB2 (gamma-aminobutyric acid type A receptor subunit beta2): biochemical pActivity 9.15
- GABRG2 (gamma-aminobutyric acid type A receptor subunit gamma2): biochemical pActivity 9.15

Compound: Bromazolam
